Organism: Sus scrofa
Source: TISSUES (Jensen lab), experiments channel; confidence from 1 to 5 (part 2 of 3)
Aspect: BrendaTissueOBO

Genes annotated directly: confidence 1, Aarhus, continued:
POLR3A, POLR3B, POLR3C, POLR3D, POLR3E, POLR3F, POLR3GL, POLR3H, POM121C, POMC, POMT1, POP4, POP5, PORCN, POU2AF3, POU3F1, POU6F1, PPAN, PPARD, PPCDC, PPCS, PPEF1, PPFIA2, PPFIA4, PPFIBP1,
PPFIBP2, PPHLN1, PPIE, PPIF, PPIG, PPIH, PPIL1, PPIL2, PPIL3, PPIP5K1, PPIP5K2, PPM1E, PPM1F, PPM1J, PPM1M, PPOX, PPP1R10, PPP1R12A, PPP1R12B, PPP1R13B, PPP1R14C, PPP1R15A, PPP1R15B, PPP1R18, PPP1R21,
PPP1R36, PPP1R3C, PPP1R3D, PPP1R3F, PPP1R8, PPP2R1B, PPP2R5A, PPP2R5E, PPP4R3A, PPP4R3B, PPP4R4, PPP6C, PPP6R1, PPP6R2, PPP6R3, PPRC1, PPT1, PPT2, PPTC7, PRADC1, PRCP, PRDM2, PRDM4, PRDX6, PREB,
PREP, PREX1, PRICKLE2, PRIM2, PRKAA2, PRKAB1, PRKCA, PRKCI, PRKCQ, PRKRA, PRKRIP1, PRMT3, PRMT8, PRMT9, PRP4K, PRPF18, PRPF3, PRPF39, PRPF4, PRPF40A, PRPF40B, PRPS1, PRPSAP2, PRR14, PRR14L,
PRR16, PRR36, PRR5, PRR5L, PRRC2C, PRRG1, PRRG3, PRRT3, PRSS12, PRSS56, PRTFDC1, PRUNE1, PSEN1, PSEN2, PSMA4, PSMD10, PSMD5, PSMD9, PSME1, PSME2, PSME4, PSMG2, PSPC1, PSRC1, PTBP1,
PTCD2, PTCD3, PTCH1, PTDSS1, PTEN, PTGFRN, PTGR1, PTGR2, PTI, PTK7, PTPN1, PTPN12, PTPN18, PTPN2, PTPN6, PTPN9, PTPRCAP, PTPRD, PTPRE, PTPRG, PTPRJ, PTPRK, PTPRM, PTPRO, PTPRU,
PTRH1, PTRH2, PUM1, PUM3, PURA, PUS1, PUS3, PUS7, PWP2, PWWP3A, PWWP3B, PXDC1, PXK, PXYLP1, PYCARD, PYGL, PYM1, PYROXD1, QPCT, QRICH1, QRSL1, QSOX1, QTGAL, QTMAN, R3HDM1,
RAB11FIP2, RAB13, RAB18, RAB22A, RAB23, RAB29, RAB35, RAB36, RAB39B, RAB3B, RAB3C, RAB3GAP2, RAB3IL1, RAB3IP, RAB4A, RAB7B, RAB8A, RAB8B, RAB9B, RABEP2, RABEPK, RABGAP1, RABGEF1, RABGGTA, RABIF,
RAD17, RAD50, RAD51B, RADIL, RAE1, RAF1, RAI2, RALBP1, RALGAPB, RALGDS, RALGPS1, RALYL, RAMAC, RANBP10, RANBP6, RANGRF, RAP1B, RAP2C, RAPGEF1, RAPGEF2, RARA, RASA1, RASA3, RASAL1, RASAL2,
RASD1, RASGEF1A, RASGEF1B, RASGRF1, RASGRF2, RASGRP2, RASIP1, RASSF1, RASSF10, RASSF2, RASSF5, RB1, RBBP5, RBBP6, RBBP9, RBCK1, RBFOX2, RBIS, RBKS, RBM11, RBM12B, RBM15B, RBM18, RBM19, RBM25,
RBM26, RBM27, RBM38, RBM6, RBM8A, RBP1, RBPJ, RBSN, RCBTB1, RCBTB2, RCC1L, RCE1, RCHY1, RCL1, RCN1, RCN3, RCOR2, RCOR3, RDH14, RELA, RELCH, RELL1, RELT, RENBP, REPS1,
REPS2, RER1, RERE, RETREG1, RETREG3, RETSAT, REV1, REXO4, RFC1, RFC3, RFC4, RFESD, RFFL, RFK, RFLNA, RFLNB, RFTN2, RFX1, RFX5, RGL1, RGL2, RGMB, RGP1, RGPD4, RGS10,
RGS12, RGS14, RGS3, RGS5, RGS7BP, RHBDD3, RHBDF1, RHBDL1, RHBDL2, RHNO1, RHOBTB1, RHOBTB3, RHOF, RHOQ, RHOT1, RHOU, RHPN2, RIC8A, RIC8B, RIDA, RILP, RILPL2, RIMBP2, RIMKLA, RIMKLB,
RIMS2, RIMS4, RIN1, RIN2, RINT1, RIOK1, RIOK3, RIPK1, RIPK2, RIPK4, RIPOR2, RIT1, RITA1, RMDN1, RMDN3, RMND1, RMND5A, RMND5B, RNASEH2A, RNASET2, RND3, RNF111, RNF113A, RNF121, RNF123,
RNF13, RNF141, RNF145, RNF149, RNF167, RNF181, RNF182, RNF19A, RNF19B, RNF2, RNF20, RNF214, RNF216, RNF220, RNF25, RNF26, RNF32, RNF38, RNF40, RNF44, RNF6, RNFT2, RNGTT, RNMT, RNPEPL1,
ROBO2, ROCK2, ROM1, RPA2, RPAP1, RPAP2, RPE65, RPF2, RPGR, RPIA, RPL15, RPL27A, RPL7L1, RPP25, RPP30, RPP38, RPP40, RPRD1B, RPRD2, RPS6KA1, RPS6KA2, RPS6KA3, RPS6KA4, RPS6KA5, RPS6KB1,
RPS6KB2, RPS6KC1, RPS6KL1, RPTOR, RPUSD1, RPUSD3, RRAGC, RRAGD, RRAS, RRBP1, RRM1, RRM2B, RRP12, RRP15, RRP1B, RRP36, RRP9, RRS1, RSF1, RSL24D1, RSPRY1, RSU1, RTCA, RTCB, RTF1,
RTL6, RTN4IP1, RTN4RL1, RUBCNL, RUFY1, RUFY2, RUNDC1, RUNDC3B, RUVBL2, RWDD2A, RWDD3, RWDD4, RXFP1, RXRG, RXYLT1, RYBP, RYK, RYR2, S100PBP, S1PR5, SAC3D1, SAFB2, SALL1, SALL2, SAMD4A,
SAMD4B, SAMD8, SAMHD1, SANBR, SAP130, SAP30L, SAR1A, SART3, SAT2, SATB1, SATB2, SAV1, SBK1, SCAF11, SCAF4, SCAF8, SCAMP1, SCAMP2, SCAMP4, SCAP, SCAPER, SCARA3, SCARB1, SCFD1, SCFD2,
SCLY, SCMH1, SCN1A, SCN2A, SCN3B, SCN8A, SCNM1, SCO1, SCO2, SCPEP1, SCRN2, SCRN3, SCUBE1, SCYL1, SCYL2, SCYL3, SDAD1, SDC2, SDC4, SDCBP2, SDE2, SDHAF3, SDR39U1, SDSL, SEC13,
SEC14L5, SEC16B, SEC22A, SEC22B, SEC22C, SEC23A, SEC23B, SEC23IP, SEC24B, SEC24C, SEC24D, SEC31A, SEC61A1, SEC63, SECISBP2, SEL1L, SEL1L3, SELENOM, SELENON, SELENOO, SEMA3E, SEMA3G, SEMA4A, SEMA4F, SEMA5B,
SEMA6A, SEMA6D, SENP2, SENP5, SENP6, SEPTIN10, SERGEF, SERINC5, SERPINB1, SERPINB6, SERPINB7, SERTAD1, SERTAD3, SERTAD4, SERTM1, SESN1, SETD1A, SETD2, SETD5, SETD7, SETX, SF3A3, SFRP1, SFRP2, SFSWAP,
SFT2D1, SFT2D3, SFXN3, SFXN4, SFXN5, SGCD, SGCE, SGK1, SGK2, SGMS1, SGPL1, SGPP2, SGSM1, SGSM3, SH2B1, SH2B2, SH2B3, SH2D3C, SH2D5, SH3BGRL2, SH3BP5L, SH3GL1, SH3KBP1, SH3PXD2A, SH3RF1,
SH3TC2, SHARPIN, SHB, SHD, SHF, SHFL, SHISA9, SHISAL2B, SHOC2, SHROOM2, SHROOM3, SIAE, SIDT2, SIGMAR1, SIK1, SIK2, SIKE1, SIL1, SIN3A, SIPA1, SIPA1L1, SIRAL1, SIRAL2, SIRT5, SIRT6,
SKA2, SKAP2, SKIC3, SKIL, SLA-6, SLA-DMA, SLA-DMB, SLA-DQA, SLA-DQB1, SLA-DRB1, SLAIN2, SLC10A3, SLC12A2, SLC12A6, SLC12A9, SLC14A1, SLC15A2, SLC15A3, SLC15A4, SLC16A1, SLC16A14, SLC16A4, SLC17A5, SLC19A1, SLC1A1,
SLC1A4, SLC1A5, SLC1A6, SLC20A2, SLC22A15, SLC22A23, SLC22A6, SLC23A2, SLC24A2, SLC24A3, SLC25A13, SLC25A16, SLC25A20, SLC25A23, SLC25A25, SLC25A26, SLC25A27, SLC25A28, SLC25A29, SLC25A36, SLC25A38, SLC25A40, SLC25A43, SLC25A44, SLC25A46,
SLC25A48, SLC27A3, SLC27A4, SLC29A3, SLC29A4, SLC2A11, SLC2A3, SLC2A6, SLC2A8, SLC30A5, SLC30A9, SLC33A1, SLC35A1, SLC35A2, SLC35A3, SLC35A4, SLC35A5, SLC35B3, SLC35B4, SLC35E1, SLC35E2, SLC35E4, SLC35F1, SLC35F2, SLC35F3,
SLC35F5, SLC35F6, SLC35G2, SLC35H1, SLC36A1, SLC37A1, SLC37A2, SLC37A4, SLC38A3, SLC38A5, SLC39A1, SLC39A12, SLC39A13, SLC39A14, SLC39A4, SLC39A6, SLC39A9, SLC41A1, SLC41A2, SLC41A3, SLC43A2, SLC45A4, SLC49A4, SLC4A10, SLC4A1AP,
SLC4A4, SLC4A8, SLC50A1, SLC52A2, SLC52A3, SLC5A4, SLC5A6, SLC60A1, SLC61A1, SLC66A1, SLC66A3, SLC67A2, SLC68A1, SLC6A11, SLC6A15, SLC6A7, SLC71A1, SLC75A1, SLC7A1, SLC7A10, SLC7A7, SLC7A8, SLC8A1, SLC8A3, SLC9A1,
SLC9A5, SLC9A7, SLC9A9, SLC9D1, SLCO1A2, SLCO1C1, SLCO2B1, SLCO3A1, SLIT1, SLIT2, SLIT3, SLITRK1, SLITRK2, SLITRK4, SLITRK5, SLK, SLMAP, SLTM, SLU7, SMAD2, SMAD3, SMAD4, SMAD5, SMAD7, SMAD9,
SMARCAD1, SMARCAL1, SMARCD1, SMARCE1, SMC1A, SMC3, SMG5, SMG6, SMG7, SMG8, SMG9, SMIM11, SMIM14, SMIM19, SMIM26, SMIM8, SMN1, SMNDC1, SMOX, SMPD2, SMPD3, SMPD4, SMTN, SMU1, SMUG1,
SMURF1, SMYD3, SMYD5, SNAP29, SNAP47, SNAPC1, SNAPC2, SNAPC3, SNCG, SND1, SNRK, SNRNP200, SNRNP27, SNRNP35, SNRNP40, SNRNP48, SNRPA, SNRPA1, SNRPD1, SNRPG, SNTA1, SNUPN, SNX11, SNX13, SNX15,
SNX19, SNX21, SNX24, SNX25, SNX27, SNX29, SNX30, SNX32, SNX7, SNX9, SOCS5, SOCS7, SOD3, SORBS1, SORBS2, SORBS3, SORCS1, SORCS2, SORD, SORL1, SOWAHA, SOX11, SOX21, SOX9, SP2,
SP3, SPA17, SPAG8, SPART, SPAST, SPATA13, SPATA24, SPATA2L, SPATA7, SPATS2L, SPCS3, SPECC1L, SPHKAP, SPI1, SPINDOC, SPINT2, SPIRE1, SPIRE2, SPNS1, SPNS2, SPON1, SPOPL, SPOUT1, SPPL2B, SPPL3,
SPRED1, SPRED2, SPRED3, SPRYD7, SPSB3, SPTB, SPTLC1, SPTLC2, SPTSSB, SQOR, SRC, SRCAP, SRF, SRGAP2, SRGN, SRM, SRP19, SRP54, SRP9, SRPK1, SRPRB, SRSF12, SRSF7, SS18, SS18L2,
SSBP1, SSBP2, SSPN, SSTR1, SSTR2, SSTR3, SSX2IP, ST18, ST3GAL1, ST3GAL5, ST6GAL2, ST6GALNAC2, ST6GALNAC3, ST6GALNAC4, ST6GALNAC5, ST6GALNAC6, ST7L, STAG2, STAM, STAM2, STAMBP, STAMBPL1, STARD10, STARD3, STARD6,
STAT2, STAT3, STAT5B, STBD1, STIM2, STK16, STK17A, STK35, STK38L, STK39, STMN4, STN1, STOML1, STOX2, STRADA, STRBP, STRIP1, STRIP2, STRN, STS-2, STT3A, STX10, STX2, STX3, STX4,
STX5, STXBP3, STXBP5, STXBP6, SUCLG2, SUCO, SUDS3, SUFU, SUGT1, SULF1, SULF2, SUMF1, SUN2, SUOX, SUPT16H, SUPT20H, SUPT3H, SUPT6H, SUPT7L, SUPV3L1, SUSD6, SUZ12, SV2C, SWAP70, SWSAP1,
SYCP3, SYMPK, SYNC, SYNCRIP, SYNJ2BP, SYNM, SYNPO2, SYNPO2L, SYNRG, SYPL1, SYT3, SYT6, SYVN1, SZRD1, TAB2, TAB3, TAC1, TACC1, TACO1, TADA1, TADA2A, TADA2B, TAF12, TAF13, TAF1A,
TAF1B, TAF1D, TAF2, TAF3, TAF4, TAF5L, TAF6L, TAF8, TAF9B, TAFA3, TAFA4, TAGLN, TAGLN2, TAMM41, TAOK3, TAPT1, TARBP2, TARS1, TARS2, TARS3, TASOR, TATDN1, TATDN2, TBC1D1, TBC1D10A,
TBC1D12, TBC1D13, TBC1D15, TBC1D17, TBC1D19, TBC1D20, TBC1D22A, TBC1D23, TBC1D24, TBC1D25, TBC1D30, TBC1D31, TBC1D7, TBC1D9B, TBCCD1, TBCD, TBCE, TBKBP1, TBL2, TCAIM, TCEAL4, TCEANC, TCERG1, TCF4, TCHP,
TCN2, TCOF1, TCP11L1, TCP11L2, TCTN1, TDP2, TDRD3, TDRKH, TECPR1, TECPR2, TEDC2, TELO2, TEN1, TENM2, TENM3, TENT2, TENT4A, TEPSIN, TERF1, TESK2, TEX261, TEX264, TEX29, TEX30, TFB1M,
TFDP1, TFE3, TFIP11, TFRC, TGFB1, TGFBR2, TGFBR3, TGFBRAP1, TGS1, THAP12, THAP3, THAP4, THAP5, THBD, THG1L, THNSL2, THOC3, THOC6, THOP1, THPO, THRB, THSD7A, THTPA, THUMPD1, THUMPD2,
THUMPD3, THYN1, TIA1, TIAL1, TIAM1, TIAM2, TIE1, TIGAR, TIMCC, TIMM17B, TIMM21, TIMM22, TIMM29, TIMM44, TIMP3, TIPARP, TIPE3, TIPRL, TJAP1, TJP1, TJP2, TKFC, TLE1, TLE2, TLE4,
TLK1, TLK2, TLN1, TLNRD1, TM2D2, TM2D3, TM4SF1, TM6SF1, TM7SF3, TM9SF4, TMA16, TMBIM4, TMC7, TMCC1, TMCC2, TMCO6, TMED1, TMED3, TMED4, TMED5, TMED7, TMEM100, TMEM101, TMEM106A, TMEM106B,
TMEM106C, TMEM108, TMEM109, TMEM115, TMEM117, TMEM120B, TMEM125, TMEM126A, TMEM126B, TMEM128, TMEM129, TMEM131, TMEM132B, TMEM132C, TMEM134, TMEM138, TMEM150C, TMEM161B, TMEM163, TMEM165, TMEM167B, TMEM170B, TMEM176A, TMEM176B, TMEM178B,
TMEM183A, TMEM184B, TMEM184C, TMEM185A, TMEM186, TMEM192, TMEM198, TMEM200A, TMEM204, TMEM214, TMEM215, TMEM222, TMEM223, TMEM229A, TMEM231, TMEM242, TMEM243, TMEM25, TMEM254, TMEM26, TMEM263, TMEM33, TMEM41A, TMEM41B, TMEM42,
TMEM43, TMEM52, TMEM63A, TMEM65, TMEM68, TMEM70, TMEM74, TMEM86A, TMEM87A, TMEM8B, TMEM98, TMOD2, TMSB15C, TMTC2, TMTC4, TMUB1, TMX1, TMX3, TNFAIP1, TNFRSF17, TNFRSF19, TNFRSF1A, TNIK, TNIP1, TNIP2,
TNKS, TNKS2, TNNC2, TNNI3, TNNT1, TNPO3, TNR, TNRC18, TNS2, TNS3, TOGARAM1, TOMM40L, TOMM6, TOMM70, TOP1, TOP2B, TOP3B, TOPBP1, TOPORS, TOR1A, TOR2A, TOR3A, TOR4A, TOX4, TP53I11,
TP53RK, TPBG, TPCN1, TPD52L1, TPGS2, TPM2, TPMT, TPP2, TPR, TPRA1, TPRKB, TPST1, TPST2, TRA2A, TRABD, TRAF2, TRAF3, TRAF4, TRAFD1, TRAK1, TRAK2, TRAM1, TRAPPC11, TRAPPC12, TRAPPC13,
TRAPPC14, TRAPPC8, TREX1, TREX2, TRH, TRIM22, TRIM24, TRIM26, TRIM27, TRIM32, TRIM36, TRIM39, TRIM45, TRIM46, TRIM47, TRIM59, TRIM66, TRIM68, TRIO, TRIP6, TRIT1, TRMO, TRMT1, TRMT10A, TRMT10C,
TRMT1L, TRMT2A, TRMT6, TRMT61B, TRMU, TRNAU1AP, TRNT1, TRPC1, TRPM2, TRPV2, TRRAP, TRUB2, TSC1, TSC2, TSC22D1, TSC22D2, TSEN15, TSEN34, TSG101, TSHZ1, TSHZ3, TSLIG1, TSLIG3A, TSLIG3B, TSLIG3C,
TSNAX, TSPAN14, TSPAN2, TSPAN4, TSPAN6, TSPAN9, TSPO, TSTD1, TSTD3, TTBK1, TTC13, TTC14, TTC17, TTC19, TTC38, TTC4, TTC8, TTC9, TTC9C, TTI2, TTLL3, TTLL5, TTLL7, TTPAL, TUB,
TUBA8, TUBG2, TUBGCP3, TUBGCP6, TULP4, TUSC1, TUT1, TUT7, TVP23A, TVP23C, TWF1, TWF2, TWSG1, TXLNG, TXNDC11, TXNDC9, TXNIP, TXNRD1, TXNRD2, TXNRD3, TYK2, TYW3, TYW5, U2AF1L4, U2SURP,
UACA, UAP1, UBA3, UBA5, UBA7, UBAC2, UBALD2, UBAP2, UBASH3B, UBE2D4, UBE2F, UBE2G2, UBE2H, UBE2J1, UBE2L6, UBE2O, UBE2T, UBE2W, UBE2Z, UBE3B, UBE3C, UBE4A, UBE4B, UBFD1, UBLCP1,
UBN1, UBOX5, UBP1, UBR3, UBR4, UBR5, UBR7, UBTD1, UBTD2, UBTF, UBXN2B, UBXN8, UCHL5, UCK1, UFD1, UFL1, UGCG, UGDH, UGP2, UHMK1, ULK1, ULK3, UMPS, UNC13A, UNC13B,
UNC50, UNC5A, UNC5B, UNC93B1, UNG, UNK, UPF3B, UPRT, UQCC2, UQCRC2, URGCP, URI1, USB1, USE1, USO1, USP12, USP15, USP16, USP19, USP2, USP20, USP21, USP22, USP24, USP25,
USP3, USP30, USP31, USP32, USP33, USP35, USP36, USP4, USP47, USP54, USP6NL, USP8, USPL1, UST, UTP14A, UTP18, UTP25, UTP3, UTP4, UTP6, UTRN, UVRAG, UXT, VAMP4, VAMP8,
VARS2, VASH1, VASN, VAT1L, VAV2, VCAN, VCF1, VCL, VCPIP1, VDAC3, VEGFA, VEZT, VHL, VIPAS39, VIPR1, VIT, VKORC1, VKORC1L1, VLDLR, VMA22, VMO1, VMP1, VPS13C, VPS18, VPS26A,
VPS26B, VPS26C, VPS29, VPS33A, VPS36, VPS37A, VPS37B, VPS37C, VPS37D, VPS39, VPS41, VPS45, VPS4B, VPS53, VPS8, VPS9D1, VRK1, VRK2, VSTM5, VTA1, VWA5A, VWA5B2, VWC2, VWF, WASF2,
WASF3, WASHC4, WASL, WBP1, WBP1L, WDFY1, WDFY3, WDR11, WDR17, WDR18, WDR20, WDR24, WDR25, WDR26, WDR3, WDR33, WDR37, WDR41, WDR43, WDR46, WDR48, WDR5, WDR54, WDR59, WDR6,
WDR7, WDR74, WDR77, WDR91, WDTC1, WFDC3, WHAMM, WIPF2, WIPF3, WIPI1, WIPI2, WIZ, WLS, WNT2, WNT4, WNT7B, WNT9A, WRAP53, WRAP73, WSCD1, WSCD2, WTAP, WWP1, WWTR1, XAB2,
XIAP, XK, XPA, XPC, XPNPEP1, XPNPEP3, XPO1, XPO4, XPO6, XPO7, XPOT, XRCC1, XRCC5, XRCC6, XRN2, XYLT2, YAE1, YBX3, YDJC, YEATS2, YEATS4, YIF1A, YIF1B, YIPF1, YIPF2,
YJEFN3, YJU2, YJU2B, YLPM1, YME1L1, YPEL4, YTHDC2, YTHDF2, ZACN, ZBED5, ZBTB1, ZBTB11, ZBTB12, ZBTB16, ZBTB22, ZBTB38, ZBTB48, ZBTB7A, ZBTB7B, ZC2HC1A, ZC3H11A, ZC3H13, ZC3H14, ZC3H3, ZC3H4,
ZC3H6, ZC3H8, ZC3HC1, ZC4H2, ZCCHC8, ZCCHC9, ZCRB1, ZDHHC1, ZDHHC14, ZDHHC16, ZDHHC18, ZDHHC2, ZDHHC20, ZDHHC3, ZDHHC5, ZDHHC7, ZDHHC8, ZEB1, ZEB2, ZFAND2A, ZFAND2B, ZFAT, ZFP28, ZFP30, ZFP36L1,
ZFP36L2, ZFP62, ZFP64, ZFP69B, ZFP92, ZFPL1, ZFR2, ZFTRAF1, ZFYVE1, ZFYVE16, ZFYVE19, ZFYVE21, ZFYVE9, ZHX1, ZHX2, ZIC2, ZKSCAN1, ZKSCAN5, ZMAT4, ZMAT5, ZMIZ1, ZMIZ2, ZMPSTE24, ZMYM3, ZMYM5,
ZMYND10, ZMYND8, ZNF106, ZNF134, ZNF143, ZNF146, ZNF148, ZNF174, ZNF18, ZNF181, ZNF189, ZNF205, ZNF213, ZNF22, ZNF23, ZNF239, ZNF24, ZNF25, ZNF250, ZNF260, ZNF263, ZNF276, ZNF277, ZNF280C, ZNF281,
ZNF283, ZNF316, ZNF317, ZNF32, ZNF322, ZNF326, ZNF329, ZNF335, ZNF34, ZNF341, ZNF346, ZNF354B, ZNF362, ZNF365, ZNF384, ZNF385B, ZNF385D, ZNF395, ZNF398, ZNF408, ZNF423, ZNF45, ZNF451, ZNF461, ZNF462,
ZNF467, ZNF48, ZNF511, ZNF512, ZNF567, ZNF568, ZNF575, ZNF576, ZNF598, ZNF606, ZNF608, ZNF609, ZNF613, ZNF622, ZNF628, ZNF629, ZNF653, ZNF655, ZNF667, ZNF668, ZNF672, ZNF674, ZNF687, ZNF689, ZNF692,
ZNF7, ZNF703, ZNF710, ZNF711, ZNF740, ZNF75D, ZNF76, ZNF768, ZNF777, ZNF783, ZNF786, ZNF787, ZNF830, ZNF839, ZNFX1, ZNG1, ZNHIT2, ZNHIT3, ZNHIT6, ZNRF2, ZPR1, ZRANB1, ZRSR2, ZSCAN26, ZSWIM5,
ZSWIM6, ZSWIM8, ZW10, ZXDC, ZYG11B, ZZZ3

Genes annotated directly: confidence 0, Aarhus (2062):
IL4R, GPR153, CAPS, TNS1, ZNF584, SRPX, KCNJ14, STK38, PRKD3, RBBP8, PDLIM2, GFPT1, SP9, RHBDL3, VPS13B, TGFB3, ATL3, PDPK1, TF, DLK2, ENDOG, TOX, SCLT1, NOTCH4, IPO4,
SLC25A19, ANKRD37, TAGAP, RCVRN, PRSS23, HPGD, MC1R, NYAP2, FAAP100, DNASE1, VMAC, FSD1L, NOSTRIN, RNF144A, NPAS3, PIK3C2A, LOC100524144, LOC100627093, NUP107, HHEX, DOP1B, LCP2, IL27RA, ING3, STC1,
WDR70, DSE, HERC2, PPM1D, RAI14, TIPIN, TLR9, SYDE1, PHKA1, HUNK, HEMK2, PDE2A, SFTPC, LRRC27, B4GALT1, CCDC191, KLHL24, LOC100516085, RNFT1, NUP42, FBXO36, TRIP4, TDG, F1RHG2_PIG, FAM110A,
RNF180, MTX3, NOL12, IGFBPL1, CENPQ, CHRDL2, AP5B1, PCDH19, POC1A, NUP54, ZSCAN29, PIK3R5, SEC31B, TASOR2, FAM187A, CDCA4, HOOK2, ANKRD13C, ADAM19, INTS13, SLF1, P2RY6, ITPRIP, NSL1, AGO4,
GNB1L, SPG11, PTH1R, KCND3, PCTPA, LACTB, PALMD, EHD4, AP5S1, ZBED3, PRSS33, INTS2, TSC22D4, WDCP, A0A5G2R6Z1_PIG, KIAA0586, C1GALT1, RFX7, FAM185A, MEST, ZNF133, SAXO6, LOC100519098, ALG11, HSD3B1,
SPAG9, CDK6, SNTB2, IGDCC4, CD248, CNNM4, CDC7, WDR83, SLC10A6, PRSS16, SHROOM1, FAM227B, TMEM181, LRCH2, UBAP2L, SLC6A12, FRMD3, PML, CENPU, LYST, USP34, ERC2, FANK1, HGH1, DCBLD1,
DOCK7, MTF1, EPS8, PARVG, HMBOX1, LIN7A, CCL4, NTN4, CASP1, TCF7L2, PAICS, LOC100737823, TRIM65, TFB2M, ENOX2, JAML, MDM2, LOC100625662, CSPG4, IQGAP1, MYL3, GTPBP4, SCNN1D, EFCAB11, SMPDL3A,
DNAH9, CHST11, PLEKHD1, KCND1, THAP6, LYAR, EPHA8, BAIAP2L2, ZNF770, POLR3G, TCTN3, NSUN3, MRNIP, CCDC50, ZNF646, FAM78B, DIRAS2, SH3BP2, GPATCH1, PCGF1, CPEB3, MAML3, BMP1, RAB3D, NSMAF,
BRAF, HCFC2, WNT5A, TTLL4, LRP6, ESYT1, SZT2, PLEC, ASB7, TAX1BP3, E2F1, ADGRD1, SLC19A2, ATP13A4, NEUROD1, RGR, HEY2, CCDC159, UFSP2, FBRSL1, SLPI, F2RL2, NRIP1, MAP9, PRELP,
RBM7, KBTBD3, PLAU, P3H2, P4HA2, DNAJC5B, ALG6, SH2D2A, ATF1, FOXJ1, CARMIL3, DPYD, TSNAXIP1, HRH4, ARB2A, MRAP2, PIK3CB, GRB10, CARF, RBPMS2, ACTL6A, KCNQ4, LRRC75B, LOC100524999, MBTPS2,
TBPL1, ZNF510, LOXL1, GNRHR2, SNX16, BICD2, GATA2, MCM8, IMMP2L, PGBD1, GRIN2D, METTL4, UBR1, ZNF333, GLDC, IGSF3, FBP1, CFAP184, ADAMTS10, DOK2, COL5A3, SLC4A7, RAD52, TCIRG1, SLC35G6,
ALMS1, ZNF382, KCNK10, TTC21A, MET, AQP3, ATP11C, FAP, STAC2, KLF4, SHANK2, DNAJC24, PDZD7, EARS2, SMC6, CAMKMT, CILK1, REEP4, PRKAB2, LAMA4, C1QB, C1QTNF2, ICAM1, BEST1, CTDSPL2,
PSTK, SUMF2, INPP4B, ECM1, GPR62, DMAC2, SOCS4, SULT2B1, ADGRL3, PGM5, ZNF503, ZNF524, SRP14, NPHS1, LOC100515643, PLEKHA3, SRFBP1, TMLHE, GAS2, SDR42E2, SHISAL1, CATSPER2, PARS2, ZSWIM4, TSPAN18,
K7GRN6_PIG, GTF3A, GRB14, EML4, NHEJ1, GGN, LOC100514515, C1orf210, CCDC146, ETV6, ADGRL4, PPARGC1B, WDR89, TMEM196, RUNX1T1, RABGAP1L, GPAT3, YAP1, SEMA5A, ZNF396, VPS13D, KIAA1143, GPATCH2L, PRIMPOL, CCNB1IP1,
DND1, FGF10, RASSF8, PRKG2, MASP1, SETD4, CPLX3, CCDC89, ARAP3, NPPA, TP53I13, PTPN13, BRI3BP, NACAD, SLC30A10, AFF4, A0A287AWH9_PIG, PTPRT, ZSWIM1, KPNA5, LY96, GTF3C4, TMEM201, PROX1, MIER3,
TMEM220, R3HCC1L, MPPE1, MAPKBP1, NSUN4, WNT5B, GLB1L, SLC30A4, GABPB1, NDUFAF6, IL17B, RELN, NANOS3, PSPH, ZCCHC7, XRCC3, LOC100152536, FLVCR1, CLCN5, LRRC56, ZSCAN31, PIM1, RSC1A1, SGK3, AGL,
CROCC, IGFN1, TRIM25, GPR150, C1orf53, PRSS35, SUV39H2, ARHGEF1, FBXL12, SKP2, PLA1A, ANKS1A, LARP1B, CD22, IQCB1, TEFM, SBNO2, PLD2, DISP2, BLTP3A, NDST3, ALS2CL, DMXL1, GNA14, SLC39A11,
CLIC2, POLI, SAMTOR, KLHL21, STARD13, SCIN, COMP, RACGAP1, KLHL38, GNG14, DMRTA2, MYCN, RBAK, SLC6A13, MB21D2, TSSK4, GJD2, GEM, PPFIA1, CGNL1, CSRNP3, CA8, TNPO1, PACRGL, TCF3,
MYT1L, NCOA3, AP5M1, ENTPD7, ANKRD16, SPSB2, QTRT1, ALOX5, CDCA7, ST7, DRC2, BMP4, ZNF12, ELP6, CFAP210, FGFR4, ENPEP, BCKDHA, FAH, RFTN1, NPAS1, SPATA6, ZNF197, PPM1L, TTR,
CFAP61, FBXL20, WNT7A, KCNMB2, CNN2, UCP2, ZBTB6, GRM4, NUDT19, TMEM51, LOC106510645, NUDT11, HYKK, GTF2H2C, RASGEF1C, SYNJ2, KIF19, CDKL1, METRN, CPAP, TGFBI, METTL25, HAO2, TTC39A, ALG1,
COL11A1, ACSS1, ZFP37, EMP3, ZNF641, PLSCR4, MMEL1, DICER1, ZNF484, RMDN2, LRRC58, LNX2, FZD7, WAPL, ECRG4, LDB3, FAM161A, SCARF2, PLIN2, NUP205, TACC3, LEF1, FAM78A, CCM2L, MBD5,
LOC100154312, GINS2, WNT10B, NFATC3, THAP2, SOX10, THOC2, RGS8, TBCK, SCARA5, INTS6L, POLK, SLC45A3, RNF122, CTHRC1, ZNF697, CCDC62, USP38, TERT, SEMA4G, SFMBT1, TNC, ZNF292, CFAP46, CACNG5,
STK10, ABCA5, CEP126, NAALAD2, RANBP17, TBC1D2B, ZNF821, TSPAN12, LRCH3, KLHL4, SDS, WDR75, CCDC177, NOL6, CRACR2B, ZNF470, TINAGL1, A0A5G2QK97_PIG, ZBTB33, SLC17A6, TRANK1, LRRC40, BRF2, GIN1, PLA2G3,
POC1B, KCNB1, STRA6, RNF144B, COL5A2, CCDC34, RIGI, EFCAB7, DKK2, AGMO, ARHGAP6, RAB19, ITGA9, MTMR14, CELF6, SMC4, ANKRD49, ANGPT1, FUZ, TFEB, KREMEN1, LOC100511430, SRPK3, MICAL1, PTPRB,
FASTKD3, MED13L, MBTD1, FRMPD3, PCLO, HELZ, DYNC2H1, S100A8, RPS27L, KLF7, TDP1, EMILIN3, CDK12, NEIL1, WDR86, LOC100736569, CISH, FZD4, OAS1, S100A4, CCDC150, CPPED1, C4H8orf76, FOXN2, TRMT11,
HERC4, ORC2, BRWD1, SLC39A8, CENPP, A0A287A4T4_PIG, SOWAHB, MXD3, LOC100739498, LINGO3, TMEM44, RECK, PLAC9, ECHDC2, MMP11, PAK4, RAB33B, LOC100520491, ZIC1, VSIG10, TSGA10, PTH2, MKS1, TOM1L1, SFI1,
CDK7, MPV17L2, NUDT17, FGA, EPB41, MBLAC2, IL17RB, TRIP11, MRPL51, LPCAT3, ANKRD65, METTL16, RIN3, RGS11, LOC100510975, PEAK1, HAUS7, GALK2, GRAP, ZNF280D, TMEM209, GLI3, C9orf24, PEAR1, CRISPLD1,
PCDHGA4, MAN1A2, IGF1R, CEP78, ROBO1, PTPRC, FPGT, TBC1D5, CROT, HOXD1, SLC29A2, WWOX, CEP76, NIN, UNC5C, NOS1, LOC100623035, AIRE, TMEM168, LOC100737912, FAM117B, PRKN, PPP2R3A, C15H2orf69, EXD3,
PLD5, MOB1B, DCP2, LOC100156231, ADGRA2, ZCCHC2, TNNT2, SETD1B, IL2RG, GRIN2A, GTF2IRD1, RICTOR, MUTYH, SIRPB2, PARP11, INHBA, POLL, THBS2, RHOJ, C17orf67, GSR, HSPBAP1, PLEKHG5, SERTAD2, DENND1A,
ASB3, SLC38A12, I3LM43_PIG, ZFC3H1, GPR52, CDYL2, GCHFR, TMEM177, GPC2, GUCY1A2, SYCE3, NUFIP1, LRRC46, SMC5, LOC641352, HAPLN1, MDM4, FPGS, HTR7, CHD1L, HTR2C, ALKBH8, THNSL1, S1PR2, PMP2,
MSRB3, PLEKHA7, DCAF17, WDR19, SHH, PTGER3, DNAAF2, GRM1, GRK5, USP13, I3LN83_PIG, NRTN, SASH3, MTAP, TSSK3, CEP295, TYW1, TSEN2, DAAM1, PAN2, ITPKC, MIEF1, POMT2, GASK1A, GANC,
PARL, LOC110259374, LMNB1, ITGB4, KLHL3, RHEBL1, CYP7B1, TUBGCP4, ETNK2, MCUB, FCF1, ADPRM, LYSMD4, LRRCC1, TMEM38B, ZNF704, MYCL, HSD17B1, ZNF268, DCLRE1A, EDNRA, BTBD19, ZNF630, MFSD8, CCL8,
PIGZ, AMPD3, FRMPD1, HDAC10, CARD10, LOC100624136, CSPP1, RTP1, DNAAF8, NCKAP1L, PDCD2L, CEP70, ADNP2, DNM3, ARHGAP27, ERMP1, CTF1, PRKD1, SMARCC2, ALOX15, SOCS6, CRYBG1, ELAC1, TLR4, F1SPW0_PIG,
SORCS3, GNA15, C9orf64, IRF5, SETDB1, WDR4, TTF1, MEAK7, CENPC, STPG1, TLR3, ERMARD, SPG21, CDAN1, TMEM268, VPS50, PUS7L, ERBB3, AHNAK, LDAH, TMEM216, IDE, HCST, PGLYRP1, DSN1,
LOC100525346, SLC26A6, KCNE5, DLL1, LOC100514465, LURAP1, CCDC88B, SESTD1, DDX10, CTSC, OXSR1, BOC, NEK1, MTUS2, LONRF2, LRP2BP, A0A287AP59_PIG, SLFNL1, KIAA1328, C19orf54, KLHL28, GUF1, MLIP, MPP7, CHST3,
ALDH3B1, GPR108, ADRA2A, TTI1, RHPN1, PLCD1, EDN1, IFFO2, SBF2, EEIG2, DCAF1, PLEKHA2, TCTN2, PDE3B, TRPM8, ZFX, A0A5G2QE41_PIG, ARID5A, NSUN6, USP53, NOP9, INSYN2A, ZFYVE26, SALL3, FGR,
DNAAF11, AURKA, FBXL4, TRPM7, CYP26B1, VIRMA, ATP6V0A2, MLLT10, ROBO3, GPATCH2, USP43, RGS1, SLC7A2, LY75, ZNF180, QTRT2, PTER, SLC44A3, TYSND1, PDIA5, FRMD4A, CSTF3, TGIF1, ZNF202, PRSS22,
LOC110257935, ZUP1, ADAM28, ASIC4, SP1, EIF2AK4, TUT4, RARG, MED1, PTBP2, WNT10A, PRKAR2A, KMT2B, KATNBL1, STK24, DPF3, ZNF383, XPO5, FIZ1, NT5DC2, ADARB2, RSPH9, DHX58, CREB3L2, ZNF84,
LNPK, KLHL41, BRAT1, ARID2, CREB5, SH3PXD2B, C1orf194, ABL2, MOCS2, NECAB1, C17orf113, ATG2B, BMP5, CXCL10, PPIL4, LRRC51, TBC1D8B, F8, GHSR, NR2C1, CASQ1, CSKMT, MYH8, TMEM102, NDUFAF7,
MSH3, BAG4, SGPP1, LRRC38, SFT2D2, CXorf21, FKBP14, RAPH1, RBM48, CCDC112, B3GNT3, BTC, ZSCAN4, NPFF, FMO5, NKAPL, DDX28, CA5B, BAZ2B, ZMAT1, EFS, FBXO30, DCAF12, GALNT6, POC5,
CRYGS, FAM184B, LMBR1L, BARX2, CPLANE1, TRPM4, CCDC90B, SLC8B1, SNAPC5, REC114, KCNE1, C9orf135, ESYT3, DNAJC13, TWNK, ZNF280B, CFAP263, IRAK1BP1, RCSD1, ASPH, EMILIN2, DRAXIN, CNTROB, ETAA1, SENP7,
I3LBW9_PIG, NDC1, AGBL2, ROBO4, DOT1L, CDH7, PROSER1, SAMSN1, SYT16, MYLK, AP4S1, NFE2L3, ADAM33, PNPLA4, UNC80, LYPLAL1, DYSF, BACH1, CFAP161, G2E3, RSPO2, TRPM3, KCTD9, TMEM63C, CFLAR,
UNKL, EMSY, HCRTR1, RARS2, A0A480RQR3_PIG, PRR19, HTR6, CYBB, ZNF879, PURG, CPXM1, SLC4A2, DARS2, PLEKHF1, F1RHI4_PIG, PTCD1, ZBTB35, COLGALT1, CHODL, LOC100736929, PEX1, DTX2, RRP8, FRS2, LOC110255867,
TMEM170A, CLMN, SMARCD2, CREB3L1, PRIM1, LRCH1, MTHFSD, SYNE3, MRE11, MED26, GRIP1, C11orf95, KL, CCDC14, SYNE1, FZD6, ARHGAP20, AFG2A, LEMD3, ZMAT3, NCCRP1, MMACHC, GGCX, C2, CREBRF,
PIGS, SCML1, NMRK1, RIF1, TRPT1, KRI1, HDAC8, C21orf62, LOC110258620, TNFAIP8, CCDC122, LOC100154179, PASK, FUT9, ZNF691, COL6A2, ASF1A, DHFR, BST1, TMF1, PTPN4, GSS, LMCD1, LOC102164731, TMEM67,
CDH3, F1S2L9_PIG, AGXT2, NFAT5, LOC100625207, RAPGEF6, IRF6, UBIAD1, STARD8, CRABP1, CNTN3, GCC1, USP28, GPR6, CWC22, SAL1, OTUB2, ZNRF3, INTS8, SLC2A13, VAV1, TAOK1, TRAF6, P2RY1, IFI44L,
MYO9A, TRARG1, DRGX, KBTBD8, COBLL1, MIDEAS, PRKAA1, LPCAT2, ZNF554, ZKSCAN1-2, NDST2, INSC, MDFIC2, ZNF624, I3LLG5_PIG, TOX2, DZIP3, GLRA2, GRIN3A, PFKFB2, SLC46A3, PDIK1L, ZNF789, ERG, EDNRB,
FKBPL, MAS1, MAMSTR, STING1, BATF3, NEK11, CYP2U1, ZNF827, EXOSC3, SIPA1L2, LOC100516039, APAF1, COL25A1, GPR137C, ACCS, ARMC2, BCL3, MSS51, LMBRD2, ZFAND4, CCDC125, SLC25A24, UIMC1, TBC1D8, PKN2,
SLC4A9, AP1G2, SLC49A3, COL14A1, PIBF1, RNLS, ZNF527, PCDH11X, LHFPL2, MTERF1, SH2D6, PXMP4, TPCN2, GORAB, FAS, TECTA, PRRC1, TNNC1, DBNDD2, GRIP2, HBEGF, IRAG1, SESN2, NAA25, ZNF112,
TSPAN11, CHAF1B, ARL15, BDH2, KLK1, TMEM39A, CENATAC, DOCK5, PTHLH, CHML, KANK1, FLNC, PLPP6, LOC100154423, CLDN19, CLP1, NAGA, TLR5, ADAP2, PGAP4, ANKRD2, NXT2, WHRN, ABCG2A, ZBTB24,
OGFRL1, EHHADH, ANKRD52, DHX35, DCAF10, ERCC6, CNTN5, TNXB, SARM1, SHQ1, A0A286ZNZ8_PIG, SARS2, TRMT5, ZNF438, PYROXD2, FGGY, CA9, ANKRD35, ODAD3, SLC7A14, DOK1, CHRNA6, COL3A1, SMO, DCLRE1B,
CREBBP, PARP8, CATSPERQ, MYOM2, A0A287ANG8_PIG, CCDC160, PON2, RNF41, RASAL3, I3LFU3_PIG, ABCA7, RADX, TANC2, ARK2C, DHX37, TCF7L1, FANCE, MAP3K13, FAM117A, ATP13A3, NRDE2, FZD3, ARMC7, PLEKHH3, RIPOR1,
INTS7, LOC102164547, DHODH, ENPP4, MPLKIP, CRHR1, KAT6B, SMKR1, ZNF445, GALNT12, TMEM255A, PIKFYVE, MYBPC3, CBX5, DAPK2, ZBTB41, LYPD6B, UTP15, NEURL2, GLYCTK, ELAPOR1, CHI3L1, SPPL2A, QSER1, C15orf48,
MCF2L2, AGTRAP, CD58, C5orf51, ITPA, ALKBH2, SBK2, CA13, HTR3A, ZMYM4, ARHGEF7, GGT5, UROC1, KLF5, F1RJS7_PIG, ERAP1, UEVLD, PCDHGB1, CNOT6, ECM2, LOC100153094, SCUBE2, P2RX6, VSTM4, LOC102166225,
N4BP2, GOLGA1, CCDC181, BLM, LOC100621389-5, NME4, PGM2, TTC27, DOP1A, TTC28, SLC30A1, ZBTB7C, BCORL1, LACC1, GABARAP, FCGR2B, PSD3, HDAC4, MMP23, GJA9, ZNF526, IGFALS, ICE2, CCNF, GGTA1,
RNF125, TMPRSS5, AKAP13, SLC38A9, TMEM245, TFR2, BMPER, VWC2L, ZNF565, NGRN, KMT2A, SVIL, NID1, HDAC9, CHD7, TRIM62, SEC24A, ETV4, TNFSF13B, RAB34, OSGEP, FABP1, TRHDE, LOC100525275, HIVEP1,
MFAP3, LGR6, NBEA, NUFIP2, OTUD4, CHTF18, FARP2, LUM, SOS1, CLEC11A, POLD1, NT5C, SHPK, CTNS, C2orf88, SCN3A, TNRC6B, RNF227, TCAP, SELENOI, ART3, CDKN2C, CTH, LIG1, SNCAIP,
FASTKD2, INTS12, WDR35, CYP19A1, SOS2, PIPOX, NAA16, TMOD3, C8H4orf50, ZNF70, FAM135A, RAB11FIP5, CHST7, INO80, B3GALNT2, EPHB2, TPK1, CHIC2, CHRNB1, C15orf39, SLN, CHSY1, PARP3, CRY1, ACER1

Term: occipital lobe
This lobe is located at the back of the head and is involved in vision and reading.
Identifier: BTO:0000293
Parent terms: part of cerebral lobe
